Organism: Mus musculus
Source: miEAA, Cellular miRNAome Highly expressed mature

microRNAs (11):
mmu-let-7c-5p, mmu-let-7f-5p, mmu-miR-100-5p, mmu-miR-10b-5p, mmu-miR-125b-5p, mmu-miR-127-3p, mmu-miR-143-3p, mmu-miR-21a-5p, mmu-miR-22-3p, mmu-miR-26a-5p, mmu-miR-27a-3p

microRNA set: Highly expressed in Sertoli cell
